# Intercostal retractions

Organism: Homo sapiens
Source: Human Phenotype Ontology gene annotations

A pulling inward of the soft tissues between the ribs upon inhalation. This is a sign of increased use of the chest muscles for breathing and is a manifestation of respiratory distress.

Genes with this phenotype in their diseases (1):
- LDB3 (LIM domain binding 3): cardiomyopathy, dilated, 2l (OMIM:621237, 1/1)

Identifier: HP:0030864
Synonyms: Chest retractions
Parent terms: is a Respiratory distress
